POU5F1-18692474-MESC-mouse (part 2 of 2)
Mus musculus (genes given as human orthologs), Harmonizome dataset ChEA Transcription Factor Binding Site Profiles

Study: PMID:18692474
Set type: transcription factor binding site profile
Association: gene-transcription factor binding site profile associations from low-throughput or high-throughput transcription factor functional studies
Measurement: association by data aggregation

Genes, continued:
MRPL48, MRPL49, MRPL51, MRPS15, MRPS18B, MRPS18C, MRPS2, MRPS23, MRPS24, MRPS31, MRPS35, MRS2, MRTFA, MRTFB, MS4A10, MSANTD3, MSH2, MSH5, MSH6, MSL1, MSLN, MSX1, MSX2, MTA2, MTCH1,
MTCH2, MTCL1, MTF2, MTFP1, MTFR1, MTG1, MTHFR, MTHFS, MTIF2, MTIF3, MTMR12, MTMR9, MTNAP1, MTNR1A, MTRF1L, MTSS1, MTTP, MTUS1, MTUS2, MUC1, MUC4, MUS81, MVB12A, MVB12B, MXD3,
MXD4, MXI1, MYBBP1A, MYBL1, MYBL2, MYBPH, MYC, MYCL, MYCN, MYEF2, MYF5, MYF6, MYH9, MYLK, MYNN, MYO18A, MYO1G, MYOT, MYT1, MZF1, MZT1, MZT2A, N4BP2, N4BP3, NAA35,
NAA80, NABP2, NACA, NACC2, NAMPT, NANOG, NANOS3, NANP, NAPRT, NARF, NARS1, NAT10, NAT8B, NATD1, NAV1, NAXE, NBR1, NCAM1, NCAPD2, NCAPD3, NCAPH, NCBP2, NCEH1, NCF1, NCKAP5,
NCOA3, NCOA5, NCOR1, NCOR2, NCS1, NDC1, NDE1, NDRG4, NDUFA13, NDUFAF1, NDUFAF3, NDUFAF6, NDUFB10, NDUFB2, NDUFB8, NDUFS1, NDUFS3, NDUFS6, NDUFS7, NDUFV1, NDUFV2, NECTIN1, NECTIN2, NECTIN3, NEDD4,
NEDD4L, NEDD8, NEFL, NEK2, NEK9, NELFA, NELFB, NELFE, NEMP2, NES, NEU3, NEURL1, NEURL2, NEUROD1, NEUROG1, NEUROG3, NEXMIF, NF1, NF2, NFAT5, NFATC2, NFATC2IP, NFATC4, NFE2L1, NFE2L2,
NFIA, NFIB, NFKBIA, NFKBIL1, NFS1, NFU1, NFYB, NGDN, NGFR, NHERF2, NHLRC3, NHSL1, NHSL3, NICN1, NID2, NIN, NIT2, NKIRAS2, NKX1-2, NKX2-2, NKX2-4, NKX3-2, NKX6-2, NLGN3, NLN,
NLRC3, NLRC4, NME1, NMNAT1, NMU, NMUR1, NNAT, NNMT, NNT, NOAZFP, NOB1, NOD1, NOD2, NODAL, NOL3, NOL7, NOL9, NOLC1, NOP10, NOP14, NOP16, NOP53, NOTCH1, NOTCH4, NOXO1,
NPAS3, NPAS4, NPC1, NPEPPS, NPHP1, NPHS1, NPM1, NPM2, NPTX2, NQO2, NR0B1, NR1H3, NR1I3, NR2F6, NR5A2, NR6A1, NRARP, NRBF2, NRGN, NRIP1, NRSN1, NRXN2, NSA2, NSD2, NSD3,
NSF, NSFL1C, NSMAF, NT5C2, NT5C3A, NT5DC2, NT5DC3, NT5E, NTAQ1, NTHL1, NTMT1, NTN1, NTN3, NTNG1, NTRK2, NUAK2, NUCKS1, NUDCD1, NUDCD3, NUDT1, NUDT15, NUDT19, NUDT2, NUDT21, NUDT3,
NUDT4, NUDT9, NUF2, NUFIP2, NUMA1, NUP107, NUP153, NUP155, NUP35, NUP54, NUTF2, NUTM1, NWD1, NXN, NXPH1, NXT1, OAS1, OAZ1, OCEL1, ODAD3, ODAD4, OGFOD1, OGFR, OGT, OLFML2A,
OLFML3, OLIG2, ONECUT1, ONECUT2, OOEP, OPA3, OR2B11, OR2C1, OR2H2, OR5C1, OR5M9, OR5V1, OR6P1, OR8A1, OR8D2, ORAI3, ORC2, ORM1, ORMDL3, OSBPL11, OSBPL1A, OSBPL2, OSBPL3, OSBPL6, OSTF1,
OTOP1, OTUB1, OTUD7A, OTUD7B, OTX1, OTX2, OVCA2, OVOL2, OXTR, P2RX2, P2RX6, P2RY12, P3H1, P3H3, P4HA3, PA2G4, PACS1, PACSIN1, PAFAH1B1, PAFAH1B3, PAFAH2, PAICS, PALM2AKAP2, PALM3, PALMD,
PALS2, PAN3, PAOX, PAQR7, PARD6A, PARN, PARP1, PARP14, PARP16, PARP2, PARP9, PATE2, PATZ1, PAWR, PAX2, PAX6, PAX7, PAX9, PBK, PBX3, PCCA, PCCB, PCDH1, PCDH8, PCDHGA1,
PCDHGA12, PCF11, PCGF2, PCGF6, PCID2, PCNX4, PCOLCE2, PCSK1N, PCYOX1, PCYT1B, PDCD6, PDCD7, PDCL2, PDE1A, PDE1B, PDE4A, PDE6A, PDE6D, PDE7A, PDE8A, PDGFA, PDGFC, PDHB, PDIA6, PDK1,
PDLIM1, PDLIM3, PDP1, PDPK1, PDPN, PDRG1, PDS5A, PDS5B, PDSS1, PDSS2, PDXP, PDYN, PDZD4, PDZD7, PDZK1, PECAM1, PEF1, PEG10, PELI3, PELO, PELP1, PEMT, PER1, PEX13, PEX14,
PEX3, PEX6, PF4, PFKFB2, PFKL, PFKM, PFKP, PGAP6, PGD, PGGHG, PGLS, PGPEP1, PHACTR3, PHB1, PHB2, PHC1, PHF12, PHF13, PHF23, PHF3, PHIP, PHLDA3, PHOSPHO2, PHOX2A, PHOX2B,
PHTF2, PHYH, PIAS3, PIAS4, PIERCE1, PIF1, PIGH, PIGO, PIGQ, PIGY, PIH1D1, PIK3IP1, PIK3R2, PIK3R4, PIKFYVE, PIM1, PIM2, PIM3, PIP4P1, PIP5K1A, PIP5K1B, PIP5K1C, PIPOX, PIRT, PITPNC1,
PITX2, PKDCC, PKIA, PKMYT1, PKN2, PKNOX1, PLA2G10, PLA2G1B, PLA2G4E, PLA2G5, PLAC8, PLAUR, PLBD1, PLCB4, PLCD3, PLCE1, PLCG2, PLCXD1, PLD3, PLD4, PLEC, PLEKHA1, PLEKHA2, PLEKHA3, PLEKHA4,
PLEKHA7, PLEKHB1, PLEKHF1, PLEKHF2, PLEKHG2, PLEKHG3, PLEKHG5, PLEKHM1, PLET1, PLGRKT, PLIN3, PLK3, PLLP, PLOD1, PLP2, PLPP1, PLPP2, PLPP3, PLPP4, PLPPR1, PLSCR1, PLXDC1, PLXNA2, PMAIP1, PML,
PMPCB, PNP, PNPLA1, PNPLA3, PNPT1, PNRC1, PODXL, POFUT3, POGLUT3, POLD3, POLDIP3, POLE, POLG, POLM, POLQ, POLR1F, POLR1H, POLR2A, POLR2E, POLR2J, POLR2M, POLR3GL, POMGNT2, POMP, POMT1,
POP4, POP7, POPDC3, PORCN, POU2F3, POU5F1, POU6F1, PP2D1, PPA1, PPARD, PPARGC1B, PPCDC, PPDPF, PPFIBP2, PPHLN1, PPIC, PPIH, PPIL4, PPIP5K1, PPM1E, PPM1F, PPM1J, PPP1CC, PPP1R10, PPP1R11,
PPP1R12B, PPP1R14A, PPP1R15A, PPP1R15B, PPP1R16A, PPP1R26, PPP1R35, PPP1R8, PPP1R9A, PPP1R9B, PPP2R2B, PPP2R2D, PPP2R5B, PPP2R5C, PPP2R5D, PPT1, PRAF2, PRAG1, PRAMEF12, PRAP1, PRCC, PRDM14, PRDM16, PRDX1, PRDX2,
PRDX4, PRDX6, PRELID2, PREP, PREPL, PRG1, PRIM2, PRIMPOL, PRKAB1, PRKACB, PRKCI, PRKCSH, PRKCZ, PRKDC, PRKN, PRKRIP1, PRMT3, PRMT8, PRND, PROCA1, PRODH2, PROM1, PROSER1, PROX1, PROX2,
PROZ, PRP4K, PRPF19, PRPF3, PRPF39, PRPH, PRPS1, PRR14, PRR15L, PRR19, PRRC2A, PRRC2B, PRRG4, PRRX2, PRSS22, PRSS30P, PRSS46P, PRSS50, PRSS8, PRTG, PRUNE1, PRX, PSAT1, PSD, PSD3,
PSEN1, PSIP1, PSMA1, PSMB3, PSMC1, PSMD1, PSMD7, PSME3IP1, PSMG3, PSPN, PSRC1, PSTK, PTBP2, PTCH1, PTGDR2, PTGER1, PTGER2, PTGES2, PTGIS, PTGR2, PTGS1, PTK2B, PTK7, PTOV1, PTPN13,
PTPN18, PTPN2, PTPN21, PTPN3, PTPN6, PTPRB, PTPRF, PTPRG, PTPRJ, PTPRS, PTPRT, PTTG1IP, PUF60, PUM1, PURA, PURB, PUS10, PVR, PWP1, PXMP2, PYM1, QPRT, QRFPR, QTMAN, QTRT2,
R3HCC1L, RAB12, RAB13, RAB1A, RAB23, RAB29, RAB2B, RAB30, RAB33B, RAB34, RAB38, RAB3IP, RAB4A, RAB4B, RAB5B, RAB6A, RAB7A, RAB8A, RAB8B, RABEP2, RABGAP1L, RABGEF1, RABGGTA, RABGGTB, RABIF,
RACGAP1, RAD18, RAD21, RAD23A, RAD50, RAD51, RAD51D, RAD54L, RADIL, RAF1, RAI14, RALB, RALBP1, RALGAPA1, RALGDS, RALGPS2, RAMP2, RANBP1, RANBP2, RANBP3, RANBP6, RAP1B, RAP2B, RAPGEF1, RAPGEF5,
RAPH1, RARA, RARG, RARS1, RASGRP1, RASSF1, RAVER1, RAX, RBBP5, RBBP7, RBFOX1, RBFOX2, RBL1, RBL2, RBM14, RBM17, RBM28, RBM34, RBM45, RBM5, RBMS2, RBMX, RBMXL2, RBP7, RBPJ,
RBPMS2, RBSN, RCAN1, RCC1, RCC1L, RCC2, RCOR1, RCOR2, RDH13, REEP3, RELL1, REN, REPS1, RERG, RESF1, REST, RETSAT, REV3L, REXO2, REXO4, RFC5, RFFL, RFK, RFNG, RFX2,
RFX4, RFX5, RGCC, RGMA, RGMB, RGP1, RGS12, RGS16, RGS3, RGS9, RHBDD2, RHD, RHOA, RHOB, RHOBTB2, RHOC, RHOF, RHOG, RHOH, RHOU, RHPN2, RIC8B, RIF1, RIGI, RIMKLB,
RIMOC1, RIPPLY1, RLIM, RMND5B, RMP64, RNASE12, RNASE9, RNASEH2A, RNASEH2B, RND3, RNF10, RNF112, RNF115, RNF125, RNF13, RNF135, RNF141, RNF144B, RNF151, RNF182, RNF207, RNF220, RNF32, RNF41, RNF44,
ROCK2, ROMO1, ROR1, ROR2, RPA2, RPAP1, RPE, RPF1, RPGRIP1, RPIA, RPL13A, RPL18, RPL21, RPL22, RPL22L1, RPL23A, RPL27, RPL29, RPL3, RPL31, RPL37A, RPL38, RPL41, RPL5, RPL7A,
RPL7L1, RPL8, RPL9, RPP14, RPP25, RPP25L, RPS11, RPS14, RPS16, RPS17, RPS18, RPS19, RPS19BP1, RPS2, RPS20, RPS21, RPS26, RPS27A, RPS3, RPS3A, RPS4X, RPS5, RPS6KA1, RPS6KA2, RPS6KA5,
RPS7, RPS8, RPTOR, RPUSD4, RRAGD, RRAS, RRM1, RRM2, RRN3, RRP15, RRP1B, RSBN1, RSPH1, RTBDN, RTEL1, RTKN, RTL6, RTN3, RTN4, RTN4RL1, RTP3, RTP4, RTTN, RUNX1T1, RUSC1,
RUSC2, RUVBL1, RXFP4, RXRA, RXRG, S100G, S100PBP, S1PR2, S1PR5, SAA1, SAA2, SAA4, SAC3D1, SACK1D, SACK1E, SACS, SALL1, SALL2, SALL3, SALL4, SAMD12, SAMD8, SAMM50, SAP30, SAP30L,
SAPCD1, SARS1, SART3, SASH1, SASS6, SATB1, SAXO6, SBK1, SBNO2, SBSN, SCAF4, SCAMP3, SCAMP5, SCARB2, SCD, SCD5, SCGB3A1, SCGN, SCHIP1, SCN1A, SCN2A, SCN2B, SCN5A, SCNN1A, SCPEP1,
SCRIB, SCRN2, SCRT1, SCUBE3, SCYL1, SDC4, SDCBP2, SDF2, SDHA, SDHB, SDR16C5, SEC16A, SEC22B, SEC23A, SEC24D, SEC31B, SEC61G, SEH1L, SELENOK, SELENOP, SELENOT, SEMA3E, SEMA4B, SEMA6A, SEMA6C,
SENP1, SENP2, SEPHS1, SEPSECS, SERBP1, SERINC5, SERTAD1, SERTAD2, SERTAD3, SESN1, SESN2, SESN3, SESTD1, SET, SETD1A, SETD1B, SETD4, SETD5, SETD7, SETX, SEZ6, SF3A3, SF3B2, SF3B5, SFMBT1,
SFN, SFRP1, SFRP2, SFRP4, SFTPD, SFXN1, SGCE, SGK1, SGMS1, SGO2, SGSM1, SH2D4B, SH3BP5, SH3GL2, SH3GLB2, SH3KBP1, SH3RF2, SH3RF3, SHC1, SHC4, SHE, SHF, SHISA4, SHKBP1, SHLD2,
SHPRH, SHROOM3, SIGIRR, SIGLEC8, SIL1, SINHCAF, SIRAL1, SIRPA, SIX2, SIX3, SIX4, SKAP2, SKIC2, SKIDA1, SKIL, SKOR1, SKP2, SLC10A7, SLC12A1, SLC12A2, SLC12A4, SLC12A5, SLC12A6, SLC12A7, SLC12A8,
SLC12A9, SLC13A2, SLC15A1, SLC15A3, SLC15A4, SLC16A11, SLC16A13, SLC16A2, SLC16A3, SLC16A5, SLC16A6, SLC17A6, SLC17A9, SLC19A3, SLC1A2, SLC1A3, SLC1A4, SLC1A5, SLC1A7, SLC20A2, SLC22A12, SLC22A7, SLC23A2, SLC25A1, SLC25A10,
SLC25A12, SLC25A19, SLC25A20, SLC25A26, SLC25A3, SLC25A36, SLC25A4, SLC25A40, SLC25A41, SLC25A43, SLC25A53, SLC26A1, SLC26A2, SLC26A9, SLC29A1, SLC29A3, SLC2A1, SLC2A3, SLC30A2, SLC30A7, SLC33A1, SLC33A2, SLC35A2, SLC35A5, SLC35B2,
SLC35D2, SLC35E3, SLC35F2, SLC35G6, SLC37A1, SLC38A1, SLC38A10, SLC38A2, SLC38A4, SLC38A8, SLC39A1, SLC39A10, SLC39A11, SLC39A14, SLC39A2, SLC39A3, SLC39A4, SLC3A2, SLC41A2, SLC43A1, SLC44A1, SLC44A2, SLC44A3, SLC44A4, SLC45A1,
SLC45A4, SLC46A3, SLC4A11, SLC4A8, SLC4A9, SLC52A1, SLC5A1, SLC5A11, SLC5A7, SLC6A15, SLC6A5, SLC6A6, SLC71A1, SLC7A3, SLC7A5, SLC7A7, SLC8A2, SLC8B1, SLC9A2, SLC9A8, SLC9A9, SLC9D1, SLCO1A2, SLCO2A1, SLCO4A1,
SLCO4C1, SLCO5A1, SLF2, SLMAP, SLX4, SLX4IP, SMAD6, SMAD7, SMARCA2, SMARCAD1, SMARCAL1, SMARCD1, SMARCD2, SMCHD1, SMG5, SMG8, SMIM12, SMIM19, SMIM8, SMPD3, SMPD4, SMPDL3B, SMS, SMTN, SMYD2,
SNAI1, SNAI3, SNAPC3, SNCB, SNRNP200, SNRPB2, SNRPD3, SNRPG, SNRPN, SNTB2, SNUPN, SNURF, SNW1, SNX11, SNX12, SNX13, SNX16, SNX17, SNX20, SNX4, SNX9, SOCS2, SOCS3, SOCS7, SOD2,
SORBS1, SORT1, SOS1, SOX1, SOX11, SOX12, SOX13, SOX15, SOX2, SOX21, SOX3, SOX4, SOX7, SP1, SP2, SP3, SP8, SP9, SPACA4, SPACA7, SPAG6, SPAG9, SPARC, SPARCL1, SPATA24,
SPATA3, SPATS1, SPC24, SPECC1L, SPEF1, SPHK2, SPIC, SPIN1, SPINT1, SPINT4, SPIRE1, SPIRE2, SPMIP8, SPOP, SPP1, SPPL2A, SPR, SPRED1, SPRED2, SPRED3, SPRR2B, SPRY1, SPRY2, SPRY4, SPTA1,
SPTBN1, SRARP, SRC, SRCIN1, SREBF1, SREBF2, SRGAP1, SRGAP3, SRI, SRMS, SRP14, SRP19, SRP68, SRRM4, SRRT, SRSF1, SRSF11, SRSF4, SRSF6, SS18, SSBP3, SSR2, SSTR1, SSTR4, SSX2IP,
ST14, ST3GAL2, ST3GAL4, ST6GAL1, ST7, STAC2, STAC3, STAG1, STAG3, STAM, STAMBPL1, STAP2, STAT1, STAT2, STAT3, STAT4, STAU1, STEAP2, STIM2, STK11, STK25, STK35, STK38, STK38L, STK39,
STK40, STMN2, STMN3, STOML1, STOML2, STPG1, STRA6, STUM, STX18, STX3, STYXL2, SUGCT, SUGP1, SUGP2, SUGT1, SULF1, SULF2, SULT1A1, SUMO1, SUMO3, SUN1, SUPT3H, SUPT6H, SURF6, SUSD2,
SWT1, SYK, SYNCRIP, SYNDIG1, SYNGR1, SYNGR3, SYNGR4, SYPL2, SYT10, SYT11, SYT14, SYT3, SYT7, SYTL1, TAAR5, TAAR6, TAAR8, TAC4, TACC2, TAF12, TAF1C, TAF4, TAF5, TAF6, TAF8,
TAFA3, TAFA4, TANC2, TANGO6, TAPBP, TARBP2, TARS2, TAS1R1, TAS1R3, TAT, TBC1D10B, TBC1D13, TBC1D15, TBC1D17, TBC1D24, TBC1D25, TBC1D7, TBC1D9, TBCD, TBCE, TBCEL, TBL1X, TBL1XR1, TBX15, TBX3,
TBX4, TBXAS1, TBXT, TCAF1, TCAM1P, TCEA1, TCEA3, TCEAL8, TCF19, TCF25, TCF3, TCF4, TCF7, TCF7L2, TCIM, TCL1A, TCP11, TCTA, TDH, TDP2, TDRD3, TEAD3, TEAD4, TEC, TECR,
TEF, TEFM, TEKT5, TENM4, TENT2, TENT5B, TEP1, TESK2, TET2, TEX14, TEX19, TEX2, TEX46, TEX9, TFAP2A, TFAP2C, TFAP2D, TFAP2E, TFAP4, TFB1M, TFB2M, TFCP2L1, TFDP1, TFE3, TFEB,
TGFBR3, TGFBRAP1, TGIF1, TGIF2, TGM2, TGM3, THAP11, THAP2, THBD, THBS2, THEM4, THOC1, THRA, THUMPD1, THUMPD3, TIA1, TICAM2, TICRR, TIGAR, TIMCC, TIMD4, TIMM21, TIMP1, TINF2, TJP3,
TKFC, TLE3, TLE4, TLE5, TLN1, TLNRD1, TLR6, TLX1, TM4SF1, TM7SF3, TM9SF3, TM9SF4, TMA16, TMBIM1, TMC5, TMC7, TMCO4, TMCO6, TMED9, TMEFF1, TMEM101, TMEM106A, TMEM107, TMEM109, TMEM121,
TMEM125, TMEM131, TMEM131L, TMEM132D, TMEM135, TMEM138, TMEM139, TMEM140, TMEM143, TMEM145, TMEM151A, TMEM151B, TMEM154, TMEM167B, TMEM170A, TMEM179, TMEM181, TMEM184B, TMEM185A, TMEM198, TMEM222, TMEM231, TMEM234, TMEM253, TMEM37,
TMEM39A, TMEM39B, TMEM40, TMEM43, TMEM51, TMEM53, TMEM54, TMEM60, TMEM63A, TMEM69, TMEM79, TMEM87B, TMEM91, TMEM98, TMOD3, TMPRSS12, TMPRSS5, TMSB10, TNFRSF13C, TNFRSF18, TNFRSF19, TNFRSF1B, TNFSF12, TNFSF12-TNFSF13, TNFSF13,
TNIP1, TNIP3, TNK2, TNNI3, TNPO1, TNPO2, TNPO3, TNRC18, TNRC6B, TNRC6C, TNS3, TOB2, TOMM20, TOMM40, TOMM40L, TOMM6, TOMM7, TOP1, TOP3B, TOR1B, TOR3A, TOX4, TP53, TP53BP1, TP53I11,
TP53INP1, TP53INP2, TP73, TPD52, TPD52L3, TPGS1, TPTE2, TPX2, TRA2A, TRAF3IP2, TRAIP, TRAK1, TRAM1, TRAPPC5, TREM2, TRERF1, TRH, TRIB1, TRIB3, TRIM13, TRIM2, TRIM24, TRIM25, TRIM26, TRIM27,
TRIM28, TRIM31, TRIM33, TRIM34, TRIM36, TRIM40, TRIM44, TRIM46, TRIM62, TRIM69, TRIM71, TRIM8, TRIP10, TRIP6, TRIR, TRMT10A, TRMT1L, TRMT2A, TRMT44, TRMT5, TRMT61A, TRPM1, TRPM4, TSC2, TSC22D1,
TSEN54, TSHZ2, TSHZ3, TSKU, TSLIG2, TSLIG3A, TSLIG3C, TSNAX, TSNAXIP1, TSPAN11, TSPAN14, TSPAN15, TSPAN17, TSPAN32, TSPO2, TSSK3, TSSK6, TST, TTC1, TTC23, TTC24, TTC39B, TTC5, TTF1, TTL,
TTLL3, TTN, TTPA, TTYH1, TTYH2, TUBA1A, TUBA3C, TUBA4A, TUBB, TUBB2B, TUBB3, TUBB4B, TUBG2, TULP1, TULP2, TULP3, TUSC1, TUT1, TVP23B, TWF2, TWSG1, TXLNG, TXNDC12, TXNDC2, TXNIP,
TXNL4B, TYRO3, UACA, UBA2, UBA5, UBA6, UBAC1, UBAC2, UBALD2, UBAP1, UBB, UBE2B, UBE2D3, UBE2E1, UBE2G1, UBE2H, UBE2J2, UBE2M, UBE2O, UBE2S, UBE2T, UBE2V1, UBE4A, UBL3, UBL7,
UBR3, UBR5, UBR7, UBXN1, UBXN2A, UBXN4, UBXN8, UCHL1, UCK1, UCK2, UCKL1, UCP2, UFM1, UGCG, UGDH, UGGT1, UHRF2, ULK1, UNC13A, UNC5B, UNC5CL, UNG, UNK, UPK1A, UPP1,
UQCC2, UQCR10, UQCR11, UQCRC1, URGCP, URM1, UROD, USE1, USF1, USP1, USP10, USP14, USP22, USP28, USP33, USP44, USP46, USP48, USP49, USP8, USPL1, UTF1, UTP14C, UTP18, UTP3,
UTP4, UTRN, UXS1, VAMP1, VANGL1, VANGL2, VAV3, VCF1, VDAC1, VEGFC, VEZF1, VGF, VGLL4, VIRMA, VIT, VKORC1, VMAC, VPREB1, VPS11, VPS25, VPS26B, VPS26C, VPS28, VPS4A, VPS50,
VPS51, VPS52, VPS54, VPS72, VRK1, VRTN, VSIG2, VSTM2L, VTA1, WASF2, WBP1, WBP1L, WDR1, WDR11, WDR27, WDR44, WDR45, WDR45B, WDR47, WDR55, WDR6, WDR70, WDR82, WEE1, WHAMM,
WIF1, WNK4, WNT5A, WNT8A, WRAP53, WSB2, WSCD2, WTAP, WWP1, WWTR1, XKR5, XKR7, XKR9, XPA, XPO7, XRCC1, XRCC5, XRN1, XRN2, YARS1, YARS2, YBEY, YBX1, YBX3, YES1,
YIF1A, YJU2, YOD1, YPEL2, YPEL4, YPEL5, YRDC, YWHAG, YWHAQ, YWHAZ, ZAP70, ZBED3, ZBED4, ZBED5, ZBP1, ZBTB16, ZBTB17, ZBTB20, ZBTB22, ZBTB34, ZBTB37, ZBTB38, ZBTB4, ZBTB40, ZBTB41,
ZBTB43, ZBTB44, ZBTB45, ZBTB6, ZBTB7A, ZBTB7B, ZBTB8A, ZC2HC1A, ZC3H11A, ZC3H12A, ZC3H18, ZC3H3, ZC3H6, ZC3H8, ZC3HAV1, ZC3HAV1L, ZC3HC1, ZCCHC14, ZCCHC3, ZCCHC7, ZCRB1, ZCWPW1, ZDHHC18, ZDHHC19, ZEB2,
ZER1, ZFAND2A, ZFC3H1, ZFHX2, ZFHX3, ZFP1, ZFP36, ZFP36L1, ZFP41, ZFP42, ZFP57, ZFP64, ZFP82, ZFP90, ZFPL1, ZFR, ZFR2, ZIC2, ZIC5, ZKSCAN1, ZKSCAN3, ZMAT2, ZMAT3, ZMAT5, ZMIZ1,
ZMPSTE24, ZMYM1, ZMYM2, ZMYM6, ZMYND10, ZMYND8, ZNF142, ZNF146, ZNF148, ZNF174, ZNF180, ZNF205, ZNF207, ZNF219, ZNF226, ZNF235, ZNF250, ZNF260, ZNF280B, ZNF280C, ZNF282, ZNF296, ZNF317, ZNF324, ZNF354B,
ZNF384, ZNF408, ZNF428, ZNF436, ZNF451, ZNF462, ZNF48, ZNF496, ZNF512, ZNF513, ZNF526, ZNF536, ZNF566, ZNF569, ZNF585A, ZNF597, ZNF613, ZNF616, ZNF623, ZNF638, ZNF646, ZNF655, ZNF668, ZNF689, ZNF706,
ZNF710, ZNF729, ZNF750, ZNF786, ZNF827, ZNFX1, ZNHIT2, ZNHIT3, ZNRF1, ZRANB3, ZSCAN10, ZSCAN2, ZSCAN21, ZSCAN22, ZSCAN30, ZSCAN5B, ZSWIM1, ZSWIM4, ZW10, ZWINT, ZYG11B
